Disease: thyroid hormone metabolism, abnormal 1
Species: Homo sapiens
Database: GenCC gene-disease validity submissions
Identifier: MONDO:0800046

Genes (1):
- SECISBP2 (SECIS binding protein 2): strong (autosomal recessive, Labcorp Genetics (formerly Invitae)) PMID:16228000 PMID:19602558; strong (autosomal recessive, PanelApp Australia) PMID:16228000 PMID:19602558; strong (autosomal recessive, G2P) PMID:16228000
